Organism: Xenopus tropicalis
Source: Gene Ontology annotations
Aspect: biological process
Evidence codes: IBA biological aspect of ancestor; IEA electronic annotation

Genes annotated directly (2):
- aoc3: acts upstream of or within, IEA | involved in, IBA
- aoc2: acts upstream of or within, IEA | involved in, IBA

Genes annotated directly: acts upstream of or within, IEA (4):
aoc1, LOC100495198, maoa, maob

Further genes annotated to more specific terms (28):
agmat, agmat.2, amd1, azin1, azin2, comt, comt.2, dbh, ddc, dhps, fbxw8, gde1, hdc, hnmt, LOC100135405, LOC100498399, LOC100498433, LOC100498594, odc1, rnf180, sat1, satl1, smox, sms, srm,
th, th2, tomt

GO term: amine metabolic process
The chemical reactions and pathways involving any organic compound that is weakly basic in character and contains an amino or a substituted amino group. Amines are called primary, secondary, or tertiary according to whether one, two, or three carbon atoms are attached to the nitrogen atom.
Identifier: GO:0009308
Synonyms: amine metabolism; cellular amine metabolic process
Parent terms: is a metabolic process
Child terms with annotated genes: biogenic amine metabolic process (31); ethanolamine metabolic process (1); amine biosynthetic process (15); amine catabolic process (12)
